negative regulation of female gonad development
Rattus norvegicus, Gene Ontology annotations

Any process that stops, prevents, or reduces the frequency, rate or extent of female gonad development.

Identifier: GO:2000195
Synonyms: negative regulation of ovarian development; negative regulation of ovary development
Parent terms: is a negative regulation of gonad development; is a regulation of female gonad development
Regulates: negatively regulates female gonad development
Child terms with annotated genes: negative regulation of progesterone secretion (1)
Aspect: biological process
Evidence codes: IEA electronic annotation; ISO sequence orthology; ISS sequence or structural similarity

Genes annotated directly (3):
- Zfpm2 (zinc finger protein, multitype 2): involved in, IEA; ISO
- Wt1 (WT1 transcription factor): involved in, ISS; ISO
- Nr5a1 (nuclear receptor subfamily 5, group A, member 1): involved in, IEA; ISO

Further genes annotated to more specific terms (1):
- Tp53 (tumor protein p53)
